# acetyl-CoA binding

Organism: Rattus norvegicus
Source: Gene Ontology annotations
Aspect: molecular function
Evidence codes: IBA biological aspect of ancestor; IEA electronic annotation; ISO sequence orthology; ISS sequence or structural similarity

Binding to acetyl-CoA, an acyl-CoA having acetyl as its S-acetyl component.

Genes annotated directly (4):
- Pank3 (pantothenate kinase 3): enables, IEA; ISO
- Naa80 (N(alpha)-acetyltransferase 80, NatH catalytic subunit): enables, IBA; IEA; ISO
- Nme1 (NME/NM23 nucleoside diphosphate kinase 1): enables, ISS; ISO
- Pank1 (pantothenate kinase 1): enables, ISO

Shown not to apply (1):
- Taf1 (TATA-box binding protein associated factor 1): enables, ISO

Identifier: GO:1905502
Synonyms: acetyl-coenzyme A binding
Parent terms: is a acyl-CoA binding
